Cdc45 (Cell division cycle 45)
Drosophila melanogaster, GTRD 18.06

Method: at least one ChIP-seq meta-cluster of the factor in the promoter, -1000 to +100 bp from the transcription start site

Bound genes (26):
AOX4, CG13310, CG14551, CG31560, CG32795, CG33125, CG8500, dhd, Es2, His-Psi:CR31614, His-Psi:CR33805, lncRNA:CR43650, lncRNA:CR43911, lncRNA:CR44951, lncRNA:CR45556, loqs, MtnA, org-1, p38c, Prosbeta4R1, RhoGEF3, Rpp21, smash, tna, TrxT,
w
